Compound: WAY-629032
Species: Homo sapiens
Database: Probes & Drugs

Targets (9):
- ALDH1A1 (aldehyde dehydrogenase 1 family member A1): biochemical pActivity 4.45
- ALOX15 (arachidonate 15-lipoxygenase): biochemical pActivity 4.5
- FFP: biochemical pActivity 4.7
- HPGD (15-hydroxyprostaglandin dehydrogenase): biochemical pActivity 4.5
- KDM4E (lysine demethylase 4E): biochemical pActivity 4.45
- MAPT (microtubule associated protein tau): biochemical pActivity 4.85
- POLB (DNA polymerase beta): biochemical pActivity 4.55
- TSHR (thyroid stimulating hormone receptor): biochemical pActivity 4.8
- USP2 (ubiquitin specific peptidase 2): biochemical pActivity 5.55
